# Human coronavirus NL63 full_polyprotein 1..6729

Organism: Homo sapiens
Source: Enrichr library Virus-Host PPI P-HIPSTer 2020
Set type: human proteins that interact, or are predicted to interact, with a virus or viral protein
Resource: http://phipster.org/

Genes (138):
ABI2, AHCY, ANKUB1, AP2A1, APP, ARHGEF11, ARHGEF4, ARRB2, ASPSCR1, ATM, B2M, BAG3, BAG6, BRCA1, CD8A, CDK2, CHRNB1, CSNK2A1, CTNNB1, CUL1, DAAM1, DIAPH1, DTX3, EGFR, ELAVL1,
ENAH, EP300, EPB41, EPS15, ESR1, EVL, EZR, FASLG, FAU, FN1, FRMD4B, FRMPD3, FRMPD4, GRB2, GSK3B, HDAC1, HERPUD2, HGS, HSP90AA1, HSP90AB1, HSPA4, HSPA5, HSPA8, IQUB, ISG15,
ITGA4, JAK2, KIR3DS1, LILRB1, LILRB2, MAP3K1, MDM2, MLH1, MSN, MYH9, NBR1, NDUFA9, NEDD8, NPM1, NUB1, PAICS, PDE4D, PEX3, PFAS, PLS3, PPP2R1A, PSMD1, PSMD4, PTPN14, RAD23A,
RAD23B, RANBP2, RB1, RBL1, RBL2, RNF2, RPS27A, SAP18, SDE2, SF3A1, SFN, SHANK1, SHARPIN, SOS2, SPTAN1, SQSTM1, SRC, SRPK2, STAT1, STAT3, SUMO1, SUMO2, SUMO3, TARS1, TERF1,
TERF2, TK1, TMUB2, TP53, TRIB3, TRIM28, UBA1, UBA52, UBB, UBC, UBD, UBFD1, UBL4B, UBL5, UBQLN1, UBQLN2, UBQLN3, UBQLN4, UBQLNL, UBTD1, UBTD2, UBXN1, UBXN2A, UBXN6, UHRF1,
UHRF2, UIMC1, VARS1, VCAM1, VCP, WASF1, YWHAB, YWHAE, YWHAG, YWHAH, YWHAQ, YWHAZ, ZFAND4
